# UUCCCUU

Organism: Homo sapiens
Source: miEAA, miRBase Seed family mature

microRNAs (2):
hsa-miR-4755-5p, hsa-miR-5006-3p
